# delayed onset of nuclear fusion during mating

Organism: Schizosaccharomyces pombe
Source: PomBase single-locus phenotype annotations

A cellular process phenotype in which karyogamy involved in conjugation with cellular fusion begins later than normal.

Genes whose perturbation gives this phenotype (6):
- dhc1 (dynein heavy chain, minus-end directed microtubule motor Dhc1): dhc1(1-1266) (partial_amino_acid_deletion, Not assayed or wild type, microscopy) PMID:25869666; dhc1delta (deletion, microscopy) PMID:25869666; dhc1delta (deletion, microscopy) PMID:11907273; 1 more
- dlc1 (dynein light chain Dlc1): dlc1delta (deletion, microscopy) PMID:11907273
- dli1 (meiotic dynein intermediate light chain Dli1/Dil1): dli1delta (deletion, microscopy) PMID:25869666
- klp2 (kinesin-14 family minus-end directed microtubule motor Klp2): klp2delta (deletion, microscopy) PMID:25869666
- kms1 (protein Kms1): kms1delta (deletion, microscopy) PMID:9150257; kms1-1 (partial_nucleotide_deletion, Not assayed or wild type, microscopy) PMID:9150257
- tea2 (kinesin family plus-end directed microtubule motor Tea2): tea2delta (deletion, microscopy) PMID:25869666

Identifier: FYPO:0000513
Synonyms: delayed nuclear fusion during mating; delayed onset of karyogamy; delayed onset of karyogamy involved in conjugation with cellular fusion
Parent terms: is a abnormal nuclear fusion during mating
